# AZ13824374

Organism: Homo sapiens
Source: Probes & Drugs

Targets (7):
- ATAD2 (ATPase family AAA domain containing 2): inhibitor; biochemical pActivity 8.55; cellular pActivity 7.05
- ATAD2B (ATPase family AAA domain containing 2B): biochemical pActivity 8.1
- BRD2 (bromodomain containing 2): biochemical pActivity 6.8
- BRD3 (bromodomain containing 3): biochemical pActivity 6.7
- BRD4 (bromodomain containing 4): biochemical pActivity 4.7; cellular pActivity 5.0
- BRDT (bromodomain testis associated): biochemical pActivity 6.7
- TAF1 (TATA-box binding protein associated factor 1): biochemical pActivity 6.8
